Organism: Mus musculus
Source: Enrichr library Allen Brain Atlas
Set type: genes expressed above or below the brain average in a brain structure
Resource: http://www.brain-map.org/

Up-regulated or higher (301):
Abcd1 Actr8 Adam10 Adgrf1 Adgrl1 Adnp Adra1a Afg2a Agpat4 Aimp1 Aip Akap6 Aldh3b1 Alg10 Apbb1 Arhgap25 Asap2 Asb7 Atl1 Atp2a2 Atp5mk Atp6v0c Azin1 B3galt2 Bltp3b
Bmp3 Bpnt1 Bsn C14ORF80 C15ORF57 C19ORF57 C19ORF68 C4ORF46 Cabin1 Camsap3 Capn5 Capzb Ccdc124 Cct6a Cdh10 Cdh11 Cdipt CDK11A Cdk13 Cdk5rap1 Chrna2 Chst7 Chsy3 Cic Clcf1
Cnrip1 Cntn1 Col12a1 Commd4 Cort Cox19 Creg2 Crisp1 Crkl Csmd1 Cul4a Cyfip2 D130043K22Rik Ddx42 Dennd5b Dicer1 Dip2b Dkk3 Dnajc13 Dnmt1 Dnttip1 Doc2a Dpp9 Dpy19l1 Dpys
Dusp3 Dusp7 Dyrk1a Dyrk2 Eea1 Eif2b5 Elp1 Epcam Ephb6 Epn2 Esco1 Ezh1 Fam131b Far1 Fbxl2 Fer Flrt1 Fmn2 Frmpd4 Fxyd5 Fzd6 Gadl1 Gfra2 Gins1 Gli3
Gmpr Golm2 Gpr139 Gpr82 Grik3 Grm3 Grm8 Gtf3c1 Herc4 Hgs Hip1r Hivep1 Hnmt Hs3st2 Hspa4 Htatip2 Ide Igsf21 Imp4 Inppl1 Ipo5 Itsn2 Jup Kctd20 KIAA1217
KIAA1244 KIAA1462 Kremen1 Krt80 Lactb2 Leng9 Lman1l Ltk Ly6g6c Lypd6 Mars1 Mb Mbd5 Mbip Med11 Mefv Mettl3 Mettl9 Mfn2 Mlst8 Mmp16 Morn1 Mphosph10 Msl3 Mtmr6
Myl4 Myo5a Ndst1 Ndufc2 Neu1 Nfatc1 Nmt1 Nr2c1 Nsd3 Nsfl1c Ntaq1 Nudt18 Omg Or2t6 Ostm1 Pa2g4 Palm3 Pef1 Pfkl Pgpep1l Pigh Pik3cb Pik3r1 Pnrc1 Ppa1
Ppid Ppm1k Ppme1 Ppp2r2c Prickle1 Prkag2 Prpf18 Psip1 Psma1 Psmb6 Psmc2 Psmd1 Ptges Ptgs1 Ptp4a1 Ptp4a3 Rab22a Rab26 Rapgef1 Raph1 Rasal1 Rbfox2 Rbm17 Rer1 Rgs11
Rit1 RNF113A Rnf114 Sag Rnpep Rpl7l1 Rptor S100a6 S1pr3 SAA2-SAA4 Satb1 Satb2 Scarf2 Scg3 Scn10a Sdk2 Sec24c Sec61a2 Sel1l Sla Septin3 Serinc2 Sft2d1 Sgms1 Sgtb
Sh3bgrl3 Slc1a2 Slc1a4 Slc22a1 Slc25a22 Slc2a6 Slc30a5 Slc35b4 Slc35f5 Slc49a4 Smap1 Smpd1 Smurf1 Snw1 Snx13 Sorcs3 Spaca4 Spock1 Srr St6gal2 Stc1 Stk11 Stk40 Sub1 Sulf2
Svop Syngr1 Tada3 Taf15 Tbc1d24 Tbrg1 Tex10 Tle4 Tlr2 Tmed9 Tmem121 Tmem238 Tmem50a Tmem63c Tmem64 Tmem74 Tmem94 Tnpo2 Tnr Tollip Tox Tpd52 Trak2 Trmt1 Tsc2
Tsn Tulp3 Ube2e2 Ube2k Ubxn6 Usp14 Usp37 Uxt Vps13b Vps35 Vps4b Wdr1 Wdr12 Wipf2 Wipi2 Wnt10a Xpnpep1 Yipf1 Yy1 Zbtb7a Zer1 Zfp287 Zfyve21 Zmat2 Zmym2
ZNF839

Down-regulated or lower (300):
Abcc2 ACSM2A Adcy4 Aebp1 Agpat2 AIM1 Aknad1 Aktip Ampd2 Angpt1 Ano7 Aox1 Apeh Aqp4 Arfip1 Arhgap24 Arl9 Arrdc1 As3mt Ascl2 Atp13a4 Atp5pf Bambi Bcam Birc7
Bmp15 Btd Bub1 C11ORF53 C14ORF37 C19ORF47 C1ql2 C4ORF50 C5ar1 Cabp7 Cachd1 Card9 Carns1 Castor1 Catsperb Cav1 Ccdc127 Ccdc137 Ccdc146 Ccdc63 Ccdc78 Cdh17 Cdkn2d Cela1 Cenpq
Cgn Chdh Chlsn Chpt1 Ciao1 Cldn16 Cldn8 Clic6 Cln3 Cndp1 Col11a1 Commd5 Cryba1 Crybb2 Crygc Csnk1g3 Cubn Cyp26b1 Cyp39a1 Cysltr1 Dbi Dcdc5 Dcxr Ddx31 Dhrs7c
Dlk1 Dlx5 Dok7 Dpy19l4 Ears2 Eci2 Edaradd Eef1d Efemp2 Eif4ebp2 Eml6 Engase Epha1 Ephb4 Ephx3 Ercc6l Esm1 Ets1 Exosc3 Fam178b Fars2 Fbln1 Fbln5 Fbxo5 Fign
Fmo4 Foxd3 Frg1 Fsd1l Fshb Fxyd1 G6pc2 Galnt1 Galr1 Gbp4 Gcat Gfi1b Ghsr Gins4 Gosr1 Gphn Gpr108 Gpr84 Grap2 Grin2d Gucy2f Gyg1 Hapln2 Haus8 Hc
Ppox Hdac1 Hdc Hlcs Hmgcs2 Hspb8 Igsf10 Il1r1 Il2rb Il6st Ints9 Isoc1 Itih2 Kcne2 Kcnj16 Kctd19 KIAA0020 Klrd1 Kmt5c Kptn Krcc1 Krt25 Ldlr Ldoc1 Lim2
Lmbr1l Lmo2 LOC102723903 Ltbp3 Mageb1 Mageb18 Manba Gckr Matn3 Me2 Med31 Mepe Mrpl35 Mrps35 Msl1 Naga Ncr1 Nfe2l2 Nfkbie Nhlrc1 Nhs Nipsnap3a Nlrp5 Nr2e3 Nts
Nup43 Nutf2 Nxn Or10c1 Or13d1 Or51a7 Or52b2 Or52h1 Orai1 Orc3 Pacrgl Pappa2 Pard3 Pard6g Parp16 Parva Patl2 Pdc Pdk4 Peg10 Pfkfb1 Phactr2 Pif1 Pkd2l1 Pla2g7
Rpa2 Pou2af1 Ppcs Prdx6 Prelp Prlr Prmt7 Prr15 Prr5l Prrg4 Prrx2 Prss41 Ptafr Ptgis Qprt Rab27a Rab3il1 Raf1 Rbpms2 Rcan3 Rcl1 Rd3 Rec8 Retn Rhod
Rnase6 Rnf115 Rnf185 Rpe65 Rpl12 Rpusd4 Rsu1 Sass6 Satl1 Cd36 Sdc4 Sdsl SERHL2 Serpina5 Sft2d2 Sfxn4 Sgcg Shh Shmt2 Slc13a3 Slc17a6 Slc22a5 Slc26a2 Slc27a2 Slc29a1
Slc2a4 Slc2a5 Slc36a4 Slc41a3 Slc4a4 Slc6a9 Smtn Spag6 Sparc Spo11 Srgap1 Stmn4 Suox Tacr3 Taf4b Tarm1 Tars1 Tbc1d4 Tbrg4 Timm50 Tmem205 Tmem207 Tmem41a Tmprss6 Tns2
Ttll3 Ttr Tulp4 Txlna Ube2r2 Ublcp1 Ubqlnl UGT1A3 Unc119 Usp18 Vash2 Vdr Vma22 Vwa1 Vwa5b1 Wfdc8 Wnt1 Zbbx Zc3h12c Zdhhc20 Zfp423 Zfp521 Zfp667 Znhit6 Zup1

Gene list: Prelimbic area, layer 6a
